Organism: Homo sapiens
Source: miEAA, NPInter mature

microRNAs (23):
hsa-miR-1266-5p, hsa-miR-127-3p, hsa-miR-141-3p, hsa-miR-185-3p, hsa-miR-1914-3p, hsa-miR-19a-3p, hsa-miR-19b-1-5p, hsa-miR-200a-3p, hsa-miR-221-3p, hsa-miR-2278, hsa-miR-4306, hsa-miR-432-3p, hsa-miR-518a-3p, hsa-miR-527, hsa-miR-548m, hsa-miR-548t-5p, hsa-miR-582-3p, hsa-miR-646, hsa-miR-649, hsa-miR-650, hsa-miR-668-3p, hsa-miR-671-3p, hsa-miR-885-3p

microRNA set: SMYD2
